Organism: Homo sapiens
Source: Harmonizome dataset GO Biological Process Annotations 2023
Set type: biological process
Association: gene-biological process associations from curated gene annotations
Measurement: association by literature curation

Genes (68):
RAB3C, SNX19, TMEM167A, ABCA1, MEN1, CTAGE15, PTPRN, GAL, TANGO2, ADCYAP1, FGG, WLS, PPY, KLRG1, RAB13, MIA3, TVP23C, CTAGE9, RIMS2, MIA2, AP1M2, VIP, AP1B1, RAB3D, AP1G1,
CTAGE8, MON1A, PCSK5, RAB12, MTTP, RAB3A, RCAN3, ARL4D, PDIA4, RAB3B, GOLPH3, TVP23A, PDX1, NEUROD1, ANXA1, FAM3B, TANGO6, STEAP3, CANX, LTBP2, TVP23B, NAGPA, CTAGE6, ARFGAP3, CTAGE1,
AP1S1, COPG1, RAB8B, SEL1L, PORCN, RAB8A, GSDMD, CTAGE4, PREB, COPG2, OLFM2, PRF1, NECAB3, CYB5R4, CAMK2G, SVBP, SLC30A8, PARK7

Set: protein secretion
The controlled release of proteins from a cell. (Gene Ontology, GO_0009306)
Link: http://amigo.geneontology.org/amigo/term/GO_0009306
